Phenotype: increased IgM level
Species: Mus musculus
Database: Mouse Genome Informatics, Mammalian Phenotype annotations of single-gene genotypes
Description: greater than normal immunoglobulin class M level
Identifier: MP:0002494
Parent terms: is a increased immunoglobulin level; is a abnormal IgM level

Genes whose perturbation gives this phenotype (133):
- Il6st (interleukin 6 signal transducer): Il6st<tm2Thir>/Il6st<tm2Thir> PMID:10661409
- Mir150 (microRNA 150): Mir150<tm1Rsky>/Mir150<tm1Rsky> PMID:17923094
- Bach2 (BTB and CNC homology, basic leucine zipper transcription factor 2): Bach2<tm1Igar>/Bach2<tm1Igar> PMID:15152264; Bach2<m2Anu>/Bach2<m2Anu>
- H2-Ab1 (histocompatibility 2, class II antigen A, beta 1): H2-Ab1<b-tm1Gru>/H2-Ab1<b-tm1Gru> PMID:1910207
- Nhej1 (non-homologous end joining factor 1): Nhej1<tm1Fwa>/Nhej1<tm1Fwa> PMID:18775323
- H2 (histocompatibility-2, MHC): H2<dlAb1-Ea>/H2<dlAb1-Ea> PMID:10468609
- Lyn (Lyn proto-oncogene, Src family tyrosine kinase): Lyn<tm1Tya>/Lyn<tm1Tya> PMID:7584145; Lyn<tm1Ard>/Lyn<tm1Ard> PMID:20512127; Lyn<tm1Sor>/Lyn<tm1Sor> PMID:19150426; 3 more
- Syk (spleen tyrosine kinase): Syk<tm2.1(ZAP70)Fkfr>/Syk<tm2.1(ZAP70)Fkfr> PMID:22728826
- Bank1 (B cell scaffold protein with ankyrin repeats 1): Bank1<tm1Kuro>/Bank1<tm1Kuro> PMID:16546095
- Fcgr2b (Fc receptor, IgG, low affinity IIb): Fcgr2b<tm1Ttk>/Fcgr2b<tm1Ttk> PMID:8552190; Fcgr2b<tm1Kgcs>/Fcgr2b<+> PMID:23109709
- Ltb (lymphotoxin B): Ltb<tm1Kpf>/Ltb<tm1Kpf> PMID:12446781; Ltb<tm1Krn>/Ltb<tm1Krn> PMID:12115620
- Abcb1a (ATP-binding cassette, sub-family B member 1A): Abcb1a<tm1Bor>/Abcb1a<tm1Bor> PMID:9820555
- Fcmr (Fc fragment of IgM receptor): Fcmr<tm1Ohno>/Fcmr<tm1Ohno> PMID:22984178
- Cd69 (CD69 antigen): Cd69<tm1Fsm>/Cd69<tm1Fsm> PMID:10733501
- Zfp318 (zinc finger protein 318): Zfp318<m1Anu>/Zfp318<m1Anu> PMID:24616512; Zfp318<m1Anu>/Zfp318<+> PMID:24616512; Zfp318<tm1Hhag>/Zfp318<tm1Hhag> PMID:24616512
- Ebf1 (early B cell factor 1): Ebf1<m2Btlr>/Ebf1<m2Btlr>
- Gmfg (glia maturation factor, gamma): Gmfg<tm1Jyw>/Gmfg<tm1Jyw> PMID:34673932
- Ciita (class II transactivator): Ciita<tm1Jpyt>/Ciita<tm1Jpyt> PMID:10452977
- Cd40 (CD40 antigen): Cd40<tm1Arah>/Cd40<tm1Arah> PMID:11418692
- Nfkbie (nuclear factor of kappa light polypeptide gene enhancer in B cells inhibitor, epsilon): Nfkbie<tm1Syme>/Nfkbie<tm1Syme> PMID:10570287
- Ptpn22 (protein tyrosine phosphatase, non-receptor type 22 (lymphoid)): Ptpn22<tm1.1Kas>/Ptpn22<tm1.1Kas> PMID:21841778; Ptpn22<tm1.1Draw>/Ptpn22<tm1.1Draw> PMID:23619366
- Lta (lymphotoxin A): Lta<tm1Dch>/Lta<tm1Dch> PMID:12446781; Lta<tm1Tab>/Lta<tm1Tab> PMID:7636227; Lta/Tnf<tm1Eug>/Lta/Tnf<tm1Eug> PMID:9834074
- Gimap1 (GTPase, IMAP family member 1): Gimap1<m1Btlr>/Gimap1<m1Btlr>
- Il2rb (interleukin 2 receptor, beta chain): Il2rb<M3Btlr>/Il2rb<M3Btlr>
- Aicda (activation-induced cytidine deaminase): Aicda<tm1Hon>/Aicda<tm1Hon> PMID:11007474; Aicda<m1Btlr>/Aicda<m1Btlr>; Aicda<m2Btlr>/Aicda<m2Btlr>; 1 more
- Fgl2 (fibrinogen-like protein 2): Fgl2<tm1Pam>/Fgl2<tm1Pam> PMID:18097026
- Siglecg (sialic acid binding Ig-like lectin G): Siglecg<tm1Lnit>/Siglecg<tm1Lnit> PMID:17572677; Siglecg<tm1Yliu>/Siglecg<tm1Yliu> PMID:17912374
- Foxp3 (forkhead box P3): Foxp3<sf>/Y PMID:2053595
- Flt3l (FMS-like tyrosine kinase 3 ligand): Flt3l<tm1Imx>/Flt3l<tm1Imx> PMID:10828034
- Ifih1 (interferon induced with helicase C domain 1): Ifih1<Rgsc422>/Ifih1<+> PMID:24530055
- Inpp5d (inositol polyphosphate-5-phosphatase D): Inpp5d<el20>/Inpp5d<el20> PMID:21421839
- Gabpb2 (GA repeat binding protein, beta 2): Gabpb2<Gt(RRJ488)Byg>/Gabpb2<Gt(RRJ488)Byg> PMID:18628204
- Tnfrsf21 (tumor necrosis factor receptor superfamily, member 21): Tnfrsf21<tm1Vmd>/Tnfrsf21<tm1Vmd> PMID:11714751; Tnfrsf21<tm1Ddy>/Tnfrsf21<tm1Ddy> PMID:12515813
- Bcl2l11 (BCL2 like 11): Bcl2l11<tm1.1Ast>/Bcl2l11<tm1.1Ast> PMID:10576740; Bcl2l11<tm1.1Ast>/Bcl2l11<+> PMID:10576740
- Was (Wiskott-Aldrich syndrome): Was<tm1Sbs>/Was<tm1Sbs> PMID:22079330; Was<tm1Sbs>/Was<tm1Sbs> PMID:22302739; Was<tm1Sbs>/Y PMID:22302739
- Atm (ataxia telangiectasia mutated): Atm<m1Btlr>/Atm<m1Btlr>
- Ash1l (ASH1 like histone lysine methyltransferase): Ash1l<Tn(pb-Act-RFP)1.AF0-180T25Zhu>/Ash1l<Tn(pb-Act-RFP)1.AF0-180T25Zhu> PMID:24012418
- Rac2 (Rac family small GTPase 2): Rac2<M4Btlr>/Rac2<+>
- Wipf1 (WAS/WASL interacting protein family, member 1): Wipf1<tm1Geha>/Wipf1<tm1Geha> PMID:11869681
- Nfatc1 (nuclear factor of activated T cells, cytoplasmic, calcineurin dependent 1): Nfatc1<tm1Glm>/Nfatc1<tm2Glm> PMID:9462518
- Rel (Rel proto-oncogene, NFKB subunit): Rel<tm1Brv>/Rel<tm1Brv> PMID:9529314
- Ro60 (Ro60, Y RNA binding protein): Ro60<tm1Woln>/Ro60<tm1Woln> PMID:12788971
- Cd79b (CD79B antigen): Cd79b<tm1Gzmn>/Cd79b<tm1Gzmn> PMID:16818674
- Birc3 (baculoviral IAP repeat-containing 3): Birc3<tm1Jda>/Birc3<tm1Jda> PMID:21048983
- Nudcd3 (NudC domain containing 3): Nudcd3<em1(IMPC)Wtsi>/Nudcd3<em1(IMPC)Wtsi> PMID:38787962
- Btk (Bruton agammaglobulinemia tyrosine kinase): Btk<m2Anu>/Btk<m2Anu>
- Samsn1 (SAM domain, SH3 domain and nuclear localization signals, 1): Samsn1<tm1Xyw>/Samsn1<tm1Xyw> PMID:19923443
- Ung (uracil DNA glycosylase): Ung<tm1Tld>/Ung<tm1Tld> PMID:12401169
- Pdcd1lg2 (programmed cell death 1 ligand 2): Pdcd1lg2<tm1Shr>/Pdcd1lg2<tm1Shr> PMID:16358363
- Dok3 (docking protein 3): Dok3<tm1Kplm>/Dok3<tm1Kplm> PMID:17363732
- Ifit2 (interferon-induced protein with tetratricopeptide repeats 2): Ifit2<tm1.1Ebsb>/Ifit2<tm1.1Ebsb> PMID:26263558
- Ly86 (lymphocyte antigen 86): Ly86<tm1Kmiy>/Ly86<tm1Kmiy> PMID:11861286
- Dkk3 (dickkopf WNT signaling pathway inhibitor 3): Dkk3<tm1Cni>/Dkk3<tm1Cni> PMID:16508007
- Itgb2 (integrin beta 2): Itgb2<tm2Bay>/Itgb2<tm2Bay> PMID:9653089
- Jak1 (Janus kinase 1): Jak1<M1Mhda>/Jak1<+> PMID:23791841
- Mavs (mitochondrial antiviral signaling protein): Mavs<tm1Aki>/Mavs<tm1Aki> PMID:20140199
- Cd81 (CD81 antigen): Cd81<tm1Geha>/Cd81<tm1Geha> PMID:9380722
- Igh (immunoglobulin heavy chain complex): Igh<tm1Mnz>/Igh<tm1Mnz> PMID:11896394; Igh<tm2Mnz>/Igh<tm2Mnz> PMID:11896394; Igh<tm1.1Hws>/Igh<tm1.1Hws> PMID:19050258; 2 more
- Ccr6 (C-C motif chemokine receptor 6): Ccr6<tm1Lira>/Ccr6<tm1Lira> PMID:10843382
- Cd209b (CD209b antigen): Cd209b<tm1.1Cfg>/Cd209b<tm1.1Cfg> PMID:23118208
- Stk4 (serine/threonine kinase 4): Stk4<m1Btlr>/Stk4<m1Btlr>
- Zc3h12c (zinc finger CCCH type containing 12C): Zc3h12c<tm2d(EUCOMM)Hmgu>/Zc3h12c<tm2d(EUCOMM)Hmgu> PMID:31126966
- Metrnl (meteorin, glial cell differentiation regulator-like): Metrnl<tm1d(KOMP)Wtsi>/Metrnl<tm1d(KOMP)Wtsi> PMID:30464051
- Npy1r (neuropeptide Y receptor Y1): Npy1r<tm1.1Wpg>/Npy1r<tm1.1Wpg> PMID:16330815
- Lck (lck proto-oncogene, Src family tyrosine kinase): Lck<tm1Mak>/Lck<tm1Mak> PMID:1579166
- Hrh1 (histamine receptor H1): Hrh1<tm1Wtn>/Hrh1<tm1Wtn> PMID:16680192
- Nipal3 (NIPA-like domain containing 3): Nipal3<tm1Pbfd>/Nipal3<tm1Pbfd> PMID:19738379
- Apoe (apolipoprotein E): Apoe<tm1Unc>/Apoe<tm1Unc> PMID:10744782
- Sharpin (SHANK-associated RH domain interacting protein): Sharpin<cpdm>/Sharpin<cpdm> PMID:10201907
- Plcl2 (phospholipase C-like 2): Plcl2<tm1Tta>/Plcl2<tm1Tta> PMID:14517301
- Lat (linker for activation of T cells): Lat<tm1.1Mal>/Lat<tm1.1Mal> PMID:16887989; Lat<tm1.1Lov>/Lat<tm1.1Lov> PMID:12065840
- Nfkb2 (nuclear factor of kappa light polypeptide gene enhancer in B cells 2, p49/p100): Nfkb2<tm1Sbn>/Nfkb2<tm1Sbn> PMID:9432973; Nfkb2<tm2Brv>/Nfkb2<tm2Brv> PMID:9432976
- Rnf128 (ring finger protein 128): Rnf128<tm1Cdon>/Rnf128<tm1Cdon> PMID:20493730
- Cd22 (CD22 antigen): Cd22<tm1Msn>/Cd22<tm1Msn> PMID:8864124
- Pnp (purine-nucleoside phosphorylase): Pnp<M1Btlr>/Pnp<M1Btlr>
- Tbx21 (T-box 21): Tbx21<m1Btlr>/Tbx21<m1Btlr>
- Efhd2 (EF hand domain containing 2): Efhd2<tm1(KOMP)Vlcg>/Efhd2<tm1(KOMP)Vlcg> PMID:25092375
- Nfe2l2 (nuclear factor, erythroid derived 2, like 2): Nfe2l2<tm1Mym>/Nfe2l2<tm1Mym> PMID:11576348
- Pld4 (phospholipase D family member 4): Pld4<thss>/Pld4<thss> PMID:30679154
- Nedd4 (neural precursor cell expressed, developmentally down-regulated 4): Nedd4<Gt(XA209)Byg>/Nedd4<Gt(XA209)Byg> PMID:18931680; Nedd4<Gt(XB398)Byg>/Nedd4<Gt(XB398)Byg> PMID:18931680
- Bcl10 (B cell leukemia/lymphoma 10): Bcl10<m1Btlr>/Bcl10<m1Btlr>
- Bcl3 (B cell leukemia/lymphoma 3): Bcl3<m2Btlr>/Bcl3<m2Btlr>
- Tlr8 (toll-like receptor 8): Tlr8<tm1Vlcg>/Tlr8<tm1Vlcg> PMID:20811154
- Ptpn6 (protein tyrosine phosphatase, non-receptor type 6): Ptpn6<me>/Ptpn6<me> PMID:1184950; Ptpn6<m1Btlr>/Ptpn6<m1Btlr> PMID:18806225; Ptpn6<me-B2>/Ptpn6<me-B2> PMID:21435452; 1 more
- Tank (TRAF family member-associated Nf-kappa B activator): Tank<tm1Aki>/Tank<tm1Aki> PMID:19668221
- Gnai2 (G protein subunit alpha i2): Gnai2<tm1Lbi>/Gnai2<tm1Lbi> PMID:7663509
- Lmbr1l (limb region 1 like): Lmbr1l<em1Btlr>/Lmbr1l<em1Btlr> PMID:31073040
- Relb (Relb proto-oncogene, NFKB subunit): Relb<tm1Brv>/Relb<tm1Brv> PMID:9164938
- Il13 (interleukin 13): Il13<tm1.1Anjm>/Il13<tm1.1Anjm> PMID:9768762; Il13<tm2Anjm>/Il13<tm2Anjm> PMID:9768762
- Ccdc171 (coiled-coil domain containing 171): Ccdc171<m1Anu>/Ccdc171<m1Anu>; Ccdc171<m1Anu>/Ccdc171<+>
- Igh-J (immunoglobulin heavy chain, joining region): Igh-J<tm1(VDJ-KL25)Zbz>/Igh-J<+> PMID:14569006
- Pik3ap1 (phosphoinositide-3-kinase adaptor protein 1): Pik3ap1<m2Btlr>/Pik3ap1<m2Btlr>
- Rasgrp1 (RAS guanyl releasing protein 1): Rasgrp1<m1Btlr>/Rasgrp1<m1Btlr>; Rasgrp1<m3Btlr>/Rasgrp1<m3Btlr>
- Rgs13 (regulator of G-protein signaling 13): Rgs13<tm1.1Jhk>/Rgs13<tm1.1Jhk> PMID:23533672
- Ptgs2 (prostaglandin-endoperoxide synthase 2): Ptgs2<tm1Unc>/Ptgs2<tm1Unc> PMID:17114452
- Fyn (Fyn proto-oncogene, Src family tyrosine kinase): Fyn<tm1Sor>/Fyn<tm1Sor> PMID:1387588
- Gadd45a (growth arrest and DNA-damage-inducible 45 alpha): Gadd45a<tm1Ajf>/Gadd45a<tm1Ajf> PMID:11970874
- Man2a1 (mannosidase 2, alpha 1): Man2a1<tm1Jxm>/Man2a1<tm1Jxm> PMID:11158608
- Fcer2a (Fc receptor, IgE, low affinity II, alpha polypeptide): Fcer2a<tm1Max>/Fcer2a<tm1Max> PMID:8008068
- Spib (Spi-B transcription factor (Spi-1/PU.1 related)): Spib<tm1Mcs>/Spib<tm1Mcs> PMID:9384589
- Spi1 (Spi-1 proto-oncogene): Spi1<tm1.3Dgt>/Spi1<tm1.3Dgt> PMID:16311598
- Tnip1 (TNFAIP3 interacting protein 1): Tnip1<tm1.1Pcoh>/Tnip1<tm1.1Pcoh> PMID:21606507; Tnip1<Gt(E059E05)Wrst>/Tnip1<Gt(E059E05)Wrst> PMID:22011580
- Tnf (tumor necrosis factor): Lta/Tnf<tm1Eug>/Lta/Tnf<tm1Eug> PMID:9834074
- Zc3h12a (zinc finger CCCH type containing 12A): Zc3h12a<tm1Aki>/Zc3h12a<tm1Aki> PMID:19322177
- Sting1 (stimulator of interferon response cGAMP interactor 1): Sting1<em1Jmin>/Sting1<+> PMID:28951494
- Fas (Fas cell surface death receptor): Fas<lpr-cg>/Fas<lpr-cg> PMID:2302830; Fas<lpr>/Fas<lpr>; Fas<lpr>/Fas<lpr> PMID:16365433; 1 more
- Niban3 (niban apoptosis regulator 3): Niban3<tm1Jyw>/Niban3<tm1Jyw> PMID:31412363
- Fasl (Fas ligand): Fasl<gld>/Fasl<gld> PMID:6693832; Fasl<del1Hong>/Fasl<del1Hong> PMID:16935260; Fasl<tm1.1Ast>/Fasl<tm1.1Ast> PMID:19794494; 1 more
- Cd72 (CD72 antigen): Cd72<tm1Jrp>/Cd72<tm1Jrp> PMID:10549631
- B2m (beta-2 microglobulin): B2m<tm1Unc>/B2m<tm1Unc> PMID:12566415
- Gm40600 (predicted gene, 40600): Gm40600<em1Cya>/Gm40600<em1Cya> PMID:33987830
- Igh-8 (immunoglobulin heavy chain 8 (heavy chain of IgG3)): Igh-8<tm1Schr>/Igh-8<tm1Schr> PMID:9759856; Igh-8<tm1Schr>/Igh-8<tm1Schr> PMID:11907102
- Cxcr4 (C-X-C motif chemokine receptor 4): Cxcr4<tm1.1Bala>/Cxcr4<+> PMID:22438253
- Cr2 (complement receptor 2): Cr2<tm2.1Jhws>/Cr2<tm2.1Jhws> PMID:23733878
- Pdcd1 (programmed cell death 1): Pdcd1<tm1Hon>/Pdcd1<tm1Hon> PMID:25964334
- Vav1 (vav guanine nucleotide exchange factor 1): Vav1<m1Btlr>/Vav1<m1Btlr>
- Pou2af1 (POU domain, class 2, associating factor 1): Pou2af1<tm1Rgr>/Pou2af1<tm1Rgr> PMID:8849728
- Prkcd (protein kinase C, delta): Prkcd<tm1Kin>/Prkcd<tm1Kin> PMID:16481047; Prkcd<tm1Qxu>/Prkcd<tm1Qxu> PMID:11976686; Prkcd<m2Btlr>/Prkcd<m2Btlr>
- Prkdc (protein kinase, DNA activated, catalytic polypeptide): Prkdc<M11Btlr>/Prkdc<M11Btlr>; Prkdc<M11Btlr>/Prkdc<+>
- Vsir (V-set immunoregulatory receptor): Vsir<tm1Lex>/Vsir<tm1Lex> PMID:25964334
- C9orf72 (C9orf72, member of C9orf72-SMCR8 complex): C9orf72<tm1.1Eggn>/C9orf72<tm1.1Eggn> PMID:27412785; C9orf72<tm1.1Eggn>/C9orf72<+> PMID:27412785
- Pkn1 (protein kinase N1): Pkn1<tm1Kik>/Pkn1<tm1Kik> PMID:23223530
- Pparg (peroxisome proliferator activated receptor gamma): Pparg<tm1Tka>/Pparg<+> PMID:10549291
- Tcirg1 (T cell, immune regulator 1, ATPase, H+ transporting, lysosomal V0 protein A3): Tcirg1<tm1Utku>/Tcirg1<tm1Utku> PMID:15294947
- Ighm (immunoglobulin heavy constant mu): Ighm<tm1Sls>/Ighm<tm1Sls> PMID:11148220
- Gapt (Grb2-binding adaptor, transmembrane): Gapt<tm1.1Wz>/Gapt<tm1.1Wz> PMID:18559951
- Ggta1 (glycoprotein galactosyltransferase alpha 1, 3): Ggta1<tm1Jbl>/Ggta1<tm1Jbl> PMID:15161001
- Pik3c2a (phosphatidylinositol-4-phosphate 3-kinase catalytic subunit type 2 alpha): Pik3c2a<Gt(OST288105)Lex>/Pik3c2a<Gt(OST288105)Lex> PMID:20974805
- Klra8 (killer cell lectin-like receptor, subfamily A, member 8): Klra8<Cmv1-r>/Klra8<Cmv1-r> PMID:15784573
- Igha (immunoglobulin heavy constant alpha): Igha<tm1Grh>/Igha<tm1Grh> PMID:10072491
- Dlk1 (delta like non-canonical Notch ligand 1): Dlk1<tm1Srba>/Dlk1<tm1Srba> PMID:18513163
- Lama2 (laminin, alpha 2): Lama2<dy>/Lama2<dy> PMID:12044978
- Mlh1 (mutL homolog 1): Mlh1<m1Btlr>/Mlh1<m1Btlr>; Mlh1<m2Btlr>/Mlh1<m2Btlr>; Mlh1<m3Btlr>/Mlh1<m3Btlr>
